# 1,4-alpha-glucan branching enzyme activity

Organism: Candida tropicalis MYA-3404
Source: Gene Ontology annotations
Aspect: molecular function
Evidence codes: IEA electronic annotation

Catalysis of the transfer of a segment of a (1->4)-alpha-D-glucan chain to a primary hydroxyl group in a similar glucan chain.

Genes annotated directly (1):
- GLC3 (1,4-alpha-glucan branching enzyme): enables, IEA

Identifier: GO:0003844
Synonyms: 1,4-alpha-D-glucan:1,4-alpha-D-glucan 6-alpha-D-(1,4-alpha-D-glucano)-transferase activity; 1,4-glucan-6-(1,4-glucano)-transferase activity
Parent terms: is a hexosyltransferase activity
